plantar wart
Homo sapiens, DISEASES (Jensen lab), experiments channel; confidence from 1 to 5

A viral infectious disease that results in benign epithelial tumors located in skin of the sole or toes of the foot, has material basis in human papillomavirus (types 1, 2, 4 or 63), has symptom lesions that appear on the sole of the foot.

Identifier: DOID:13775
Synonyms: verruca plantaris
Parent terms: is a Human papillomavirus infectious disease

Genes annotated directly (3):
- SLC26A8 (solute carrier family 26 member 8): confidence 1, TIGA
- MAPK13 (mitogen-activated protein kinase 13): confidence 1, TIGA
- MAPK14 (mitogen-activated protein kinase 14): confidence 1, TIGA
